Nitrendipine
Homo sapiens, Harmonizome dataset CTD Gene-Chemical Interactions

Link: http://ctdbase.org/detail.go?type=chem&acc=D009568
Set type: chemical
Association: gene-chemical associations by manual literature curation
Measurement: association by literature curation

Genes (10):
- ABCB11 (ATP binding cassette subfamily B member 11)
- AGTR1 (angiotensin II receptor type 1)
- BAX (BCL2 associated X, apoptosis regulator)
- BCL2 (BCL2 apoptosis regulator)
- CALCA (calcitonin related polypeptide alpha)
- CYP3A4 (cytochrome P450 family 3 subfamily A member 4)
- GAST (gastrin)
- GSTP1 (glutathione S-transferase pi 1)
- IL4 (interleukin 4)
- REN (renin)
